Organism: Homo sapiens
Source: DSigDB
Evidence: PubChem bioassay activity

Targets (18):
- ABCB1 (ATP binding cassette subfamily B member 1)
- APAF1 (apoptotic peptidase activating factor 1)
- BCL2L1 (BCL2 like 1)
- DRD2 (dopamine receptor D2)
- DRD3 (dopamine receptor D3)
- EHMT2 (euchromatic histone lysine methyltransferase 2): Potency 6.3096 uM
- GSTO1 (glutathione S-transferase omega 1)
- KEAP1 (kelch like ECH associated protein 1)
- MCL1 (MCL1 apoptosis regulator, BCL2 family member)
- NFE2L2 (NFE2 like bZIP transcription factor 2)
- POLI (DNA polymerase iota): Potency 11.2202 uM
- SENP6 (SUMO specific peptidase 6)
- TDP1 (tyrosyl-DNA phosphodiesterase 1): Potency 16.3601 uM; Potency 20.5962 uM
- TNNC1 (troponin C1, slow skeletal and cardiac type)
- TNNI3 (troponin I3, cardiac type)
- TNNT2 (troponin T2, cardiac type)
- USP1 (ubiquitin specific peptidase 1): Potency 17.7828 uM
- VDR (vitamin D receptor): Potency 79.4328 uM

Compound: Ergocryptine-alpha
